Curated Gene Ontology annotations of one organism
Evidence codes: NAS non-traceable author statement

glutathione transferase activity (molecular function, GO:0004364)
- P82999 (Glutathione S-transferase): enables, NAS PMID:11900268
- P83000 (Glutathione S-transferase): enables, NAS PMID:11900268

cytoplasm (cellular component, GO:0005737)
- P82999: located in, NAS PMID:11900268
- P83000: located in, NAS PMID:11900268

Organism: Pseudomonas sp. M1
